regulation of cytoplasmic translational initiation
Schizosaccharomyces pombe, Gene Ontology annotations

Any process that modulates the frequency, rate or extent of cytoplasmic translational initiation.

Identifier: GO:1904688
Parent terms: is a regulation of translational initiation; is a regulation of cytoplasmic translation
Regulates: regulates cytoplasmic translational initiation
Child terms with annotated genes: negative regulation of cytoplasmic translational initiation (8); regulation of cytoplasmic translational initiation in response to stress (9)
Aspect: biological process
Evidence codes: IEA electronic annotation

Genes annotated directly (1):
- gcn1 (translation initiation regulator Gcn1): involved in, IEA

Further genes annotated to more specific terms (10):
- dbl3 (uncharacterized protein)
- gcn2 (eIF2 alpha kinase Gcn2)
- hri1 (eIF2 alpha kinase Hri1)
- hri2 (eIF2 alpha kinase Hri2)
- oga1 (protein stm1)
- set13 (ribosome L32 lysine methyltransferase Set13)
- sty1 (mitogen-activated protein kinase Sty1)
- sum2 (translation initiation inhibitor)
- sum3 (translation initiation RNA helicase Sum3)
- yih1 (protein Yih1)
